microRNA set: L-proline import across plasma membrane (GO:1904271)
Species: Mus musculus
Database: miEAA, GO Annotations indirect mature

microRNAs (21):
mmu-miR-10a-5p mmu-miR-10b-5p mmu-miR-1195 mmu-miR-15a-5p mmu-miR-181a-5p mmu-miR-1843a-3p mmu-miR-26a-5p mmu-miR-3082-5p mmu-miR-3089-5p mmu-miR-339-5p mmu-miR-344-3p mmu-miR-344c-3p mmu-miR-425-5p mmu-miR-431-5p mmu-miR-665-3p mmu-miR-669e-5p mmu-miR-694 mmu-miR-706 mmu-miR-759 mmu-miR-7b-5p mmu-miR-804
